Gene set: ammonium
Species: Homo sapiens
Database: Harmonizome dataset GeneRIF Biological Term Annotations
Set type: biological term
Association: gene-biological term associations from literature-supported statements describing functions of genes
Measurement: association by literature curation

Genes (8):
ANK3, MSMB, PON1, RHAG, RHBG, RHCE, RHCG, SLC12A2
